Organism: Homo sapiens
Source: DSigDB
Evidence: text mining of abstracts

Genes named with it (22):
- CYP2C8 (cytochrome P450 family 2 subfamily C member 8): PMID 19884907, 19884907, 24782142, 24399720, 22764579, 22764579
- TSPAN1 (tetraspanin 1): PMID 21853482, 20363235, 24221827, 22005597, 23357536, 22342816
- MAPK3 (mitogen-activated protein kinase 3): PMID 19828880, 19828880, 23816950, 24105645, 23906970
- ACIN1 (apoptotic chromatin condensation inducer 1): PMID 19878670, 21341290, 20162593, 21889562, 22155486, 24101396
- HTR4 (5-hydroxytryptamine receptor 4): PMID 20060623, 20002102, 24275045, 21441613, 21441613, 22414862
- GYPE (glycophorin E (MNS blood group)): PMID 20133892, 21726413, 21726413, 19475557, 19475557, 19475557
- SLC6A3 (solute carrier family 6 member 3): PMID 19878670, 22374253, 22529824, 20305042, 22944105
- SMPD1 (sphingomyelin phosphodiesterase 1): PMID 22590738, 20620184, 20620184, 19926744, 22101012, 20224005
- BDNF-AS (BDNF antisense RNA): PMID 22224057, 23351783, 21602609, 20686906, 20002102, 19954760
- IRF6 (interferon regulatory factor 6): PMID 20406626, 22823437, 24905304, 23835040, 22803040
- CDT1 (chromatin licensing and DNA replication factor 1): PMID 22250926, 22250926, 24250670, 24250670, 23931269, 23931269
- DDR2 (discoidin domain receptor tyrosine kinase 2): PMID 22410342, 20441729, 20352689, 22803098, 20802335, 20430243
- SLC25A20 (solute carrier family 25 member 20): PMID 19921703, 23152197, 23406741, 22026997, 20572198, 20297739
- TNF (tumor necrosis factor): PMID 22326584, 19889791, 19889791, 20680307, 23301108, 23785234
- DCX (doublecortin): PMID 21488984, 23098799, 20951130, 20036317, 20036317
- MAOB (monoamine oxidase B): PMID 22019304, 23246532, 19857512, 24561050, 22567032, 20073575
- NR3C1 (nuclear receptor subfamily 3 group C member 1): PMID 22224057, 20028718, 20813098, 24530653, 20436222, 20374287
- SLC22A3 (solute carrier family 22 member 3): PMID 21697722, 21697722, 21697722, 22342816, 22342816
- BBS9 (Bardet-Biedl syndrome 9): PMID 21466936, 20729023, 20334176, 22357285, 23494651, 23135133
- POMC (proopiomelanocortin): PMID 20802538, 21505269, 21212521, 23922220, 23333402, 23333402
- MAOA (monoamine oxidase A): PMID 19857512, 22070517, 22567032, 20073575, 20699087, 21200377
- HTT (huntingtin): PMID 21129485, 21325831, 21853482, 19892699, 21793219, 21793219

Compound: imipramine
